Organism: Escherichia coli K-12
Source: Gene Ontology annotations
Aspect: biological process
Evidence codes: IEA electronic annotation

Genes annotated directly (1):
- amn (AMP nucleosidase): involved in, IEA

Further genes annotated to more specific terms (4):
- purB (adenylosuccinate lyase)
- adk (adenylate kinase)
- purA (adenylosuccinate synthetase)
- apt (adenine phosphoribosyltransferase)

GO term: AMP metabolic process
The chemical reactions and pathways involving AMP, adenosine monophosphate.
Identifier: GO:0046033
Synonyms: AMP metabolism
Parent terms: is a purine ribonucleotide metabolic process; is a purine ribonucleoside monophosphate metabolic process
Child terms with annotated genes: AMP biosynthetic process (5)
